syncytium
Homo sapiens, Harmonizome dataset GeneRIF Biological Term Annotations

Set type: biological term
Association: gene-biological term associations from literature-supported statements describing functions of genes
Measurement: association by literature curation

Genes (13):
PAPPA, FGFRL1, GJB2, AGER, DLG1, SCN5A, CD46, CASP8, ABCG2, LGALS1, CD209, SLAMF1, ERVW-1
